Disease: autosomal dominant nonsyndromic deafness 23
Species: Xenopus laevis
Database: Alliance of Genome Resources disease annotations
Description: An autosomal dominant nonsyndromic deafness that is characterized by prelingual onset with high frequency progressive hearing loss and has material basis in mutation in the SIX1 gene on chromosome 14q23.
Identifier: DOID:0110553
Synonyms: autosomal dominant deafness 23; AUTOSOMAL DOMINANT NONSYNDROMIC HEARING LOSS 23; deafness, autosomal dominant nonsyndromic sensorineural 23; DFNA23
Parent terms: is a autosomal dominant nonsyndromic deafness
Evidence codes: IEA electronic annotation

Associated genes (2):
- six1.L (SIX homeobox 1 L homeolog): implicated via orthology, IEA based on SIX1 (Hsa)
- six1.S (SIX homeobox 1 S homeolog): implicated via orthology, IEA based on SIX1 (Hsa)
